GO term: dosage compensation by inactivation of X chromosome
Species: Sus scrofa
Database: Gene Ontology annotations
Description: Compensating for the two-fold variation in X-chromosome:autosome ratios between sexes by heterochromatin formation leading to a global inactivation of all, or most of, the genes on one of the X-chromosomes in the XX sex.
Identifier: GO:0009048
Synonyms: X chromosome inactivation
Parent terms: is a sex-chromosome dosage compensation; is a heterochromatin formation
Child terms with annotated genes: random inactivation of X chromosome (5)
Aspect: biological process
Evidence codes: IEA electronic annotation

Genes annotated directly: involved in, IEA (6):
METTL3, YTHDC1, RBM15B, LOC102165761, LRIF1, SMCHD1

Complexes and other annotated entities (6):
- lncRNA (ENSSSCG00035025187.1, ENSSSCG00055005043.1): involved in, IEA
- sRNA (ENSSSCG00070028134.1): involved in, IEA
- inactive X specific transcript: involved in, IEA
- lncRNA (ENSSSCG00070028133.1): involved in, IEA
- sRNA (ENSSSCG00070028137.1): involved in, IEA
- XIST (X inactive specific transcript): involved in, IEA

Further genes annotated to more specific terms (4):
CDYL A0A286ZL75 RLIM HDAC3
